Organism: Mus musculus (genes given as human orthologs)
Source: Harmonizome dataset MPO Gene-Phenotype Associations
Set type: phenotype
Association: gene-phenotype associations from phenotyping studies of knockout mice
Measurement: association by various assays depending on phenotype

Genes (20):
GDI1 SLC6A3 NRXN1 CHRNA4 UCHL1 UNC13A SSTR1 SLC32A1 NOS1 ADGRL1 NOS3 SNAP25 EEF1A2 AP3M2 VAMP2 SLC17A8 MAPK8IP2 SYT2 DLG4 CACNA2D2

Gene list: decreased neurotransmitter release
reduced production or release of endogenous signaling molecules normally secreted by neurons that alter the behavior of neurons or effector cells (Mammalian Phenotype Ontology, MP_0003990)
Link: http://www.informatics.jax.org/searches/Phat.cgi?id=MP:0003990
